MPT_ABNORMAL_ORGAN_BODY_REGION_TUMOR_INCIDENCE
Mus musculus, MSigDB 2026.2.Mm, tumour phenotype ontology

anomaly in the expected number of tumors originating in a specific body region or organ in a given population in a given time period

Exact source: MP:0013152

Members (402):
Nbn, Prlr, Cul9, Grm1, Nf1, Pcbp4, Tcf3, Aip, Ext1, Msmb, Smarcb1, Uimc1, Gcgr, Xrcc6, Ing1, Hck, Uaca, Txnip, Mtf1, Gprc5a, Mir122, Bad, Nkx3-1, Cdk5rap2, Drd2,
Mtss1, Myh14, Zfp871, Rint1, Krt18, Ncoa3, Nqo1, Rbbp8, Prdx1, Cables1, Bub1, Tsc2, Ssbp2, Usp24, Fah, Cbx7, Asxl1, Pdcd4, Egr1, Tpx2, Tspan33, Lpo, Nudt1, Nf2, Mad1l1,
Sart1, Msh6, Brca2, Tmprss11d, Apc, Nsun2, Cyld, Ranbp2, Fasl, Htatip2, Nr0b1, A4gnt, Igha, Gast, Dok3, Plk1, Cav1, Pinx1, Hprt1, Tom1l2, Chordc1, Xpa, Ggta1, Fdxr, Tsc1,
Smurf2, Trp53bp2, Pomc, Nqo2, Xpc, Mtdh, Ctnnb1, Plk3, Mcm4, Mfsd1, Col1a1, Stat1, Sfn, Tmigd1, Rnf20, Msh2, Hmga1, Aurka, Apex1, Ahr, Prkch, Per2, Gstp1, Mad2l1, Hace1,
Ralgapa2, Met, Ccdc80, Gpx7, Fli1, Dok2, Zfp14, Vhl, Cep57, Lig1, Mdm2, Entpd5, Dnd1, Terc, Ercc2, Cimap2, Irf1, Cat, Il10, Psmb9, Ski, Ikzf1, Trim37, Ogg1, Mapkapk5,
Ccng1, Bhlha15, Kitl, Fbxo4, Ndrg2, Fpr2, Cdc20, Lats1, Trim62, Suv39h1, Socs1, Dnmt3a, Helq, Atp11a, Gnmt, Sod1, Ccndbp1, Irf8, Bmf, S1pr2, Eaf2, Polh, Lmo7, Ifng, Cdkn2c,
Mcm3, Mzf1, Nlrp6, Nme1, Acvr1, Pole, Cdkn2a, Tlr7, Ptprt, Pcsk6, Prf1, Spry2, Plcd1, Klf14, Rad50, Fshr, Chd2, Ctsg, Smad3, Paqr3, Pkd1, Cibar1, Ptch1, Slc29a3, Capza2,
Rb1, Btg3, Smad4, Zfand2b, Ppard, Gon4l, Sptbn1, Smg1, Pex1, Blm, Arid4a, Ing2, Ung, Nfe2, Atm, Tert, Smad9, B3gnt6, Ighm, Pax6, Slc25a47, Tusc2, Bcl2, Trp53bp1, Hic1,
Myd88, Tgfb1, Aurkb, Trp53, Samd9l, Pml, Mc4r, Kit, Stk11, Lzts1, Flt3, Robo1, Bub1b, H2ax, Ppp2r1a, Suz12, Rassf5, Nuak2, Amfr, Dcc, Mlh1, Gas2l2, Rnf8, Bccip, Sf1,
Cxcr6, Hr, Dok1, Scrib, Thrb, Tcf7, F3, Exo1, Stag1, Ints15, Soat1, Acot12, Kmt2a, Pms2, Kras, Foxo3, Prdm2, Inha, Nkx2-9, Phf6, Zeb1, Prmt7, Xpnpep1, Msh3, Cdk11b,
Hephl1, Usp44, Tnfrsf1b, Cdkn1a, Rassf1, Hat1, Dkc1, Dclre1a, Tlr2, Pold1, Actn4, Rcbtb2, Sod2, Mus81, Etv6, Sgo1, Slc33a1, Stk4, Trp63, Cebpa, Ppp5c, Fancm, E2f1, Nsmce2, Mir146,
Fhit, Prkar1a, Braf, Cd34, Polg, Tnk1, Polb, Rpa1, Krt9, Rarres1, Hras, Ikzf3, Smarca4, Atp2a2, Sirt2, Mtus1, Nfe2l2, Brca1, Ncoa5, Prkdc, Stk3, Ldah, Muc2, Pcsk2, Abraxas1,
Atad5, Acox2, Ltbp4, Frmd3, Suv39h2, Mcm8, Gstp2, Ret, Spi1, Tet2, Prl, Tbrg1, Becn1, Acp3, Morc2a, Crebbp, Dna2, Ssr2, Abcb4, Bin3, Cdkn1b, Mcm9, Il12rb2, Msh5, Ar,
Smap1, Runx1, Abraxas2, Recql4, Tnfrsf1a, Chuk, Mgmt, Fzr1, Fem1a, Krt14, Prkca, Pole4, Mcm2, Trp53inp1, Acox1, Blnk, Gtf2ird1, Hmgn1, Trp73, Cdc73, Fancf, Srpx, Kifbp, Tff1, Rc3h1,
Iqgap2, Ehbp1l1, Trim24, Anxa7, Lig4, Alox15, Rragc, Bhmt, Gnai2, Wwox, Lgals3, Col4a2, Wif1, Adamts3, Ptprz1, Cop1, S100a4, Stk38, Flcn, Inpp5d, Epm2a, Tnfrsf13b, Atp2c1, Tgfbi, Skil,
Brip1, Esr2, Men1, Sav1, Cdx2, Foxm1, Chfr, Errfi1, Sipa1, Urah, Actb, Cers2, Nr1h4, Dnai7, Rbm38, Psph, Tes, Atp11c, Rbm15, Aire, Jak2, Fen1, Pten, Pold4, Rigi,
Myc, Bap1
